Organism: Mus musculus
Source: miEAA, GO Annotations indirect mature

microRNAs (8):
mmu-miR-337-3p mmu-miR-467f mmu-miR-6970-3p mmu-miR-466q mmu-miR-3069-3p mmu-miR-669c-3p mmu-miR-17-5p mmu-miR-466f-3p

microRNA set: dGDP catabolic process (GO:0046067)
